Organism: Gallus gallus
Source: Gene Ontology annotations
Aspect: molecular function
Evidence codes: IBA biological aspect of ancestor; IEA electronic annotation

Genes annotated directly (1):
- CDO1: enables, IEA; IBA

GO term: cysteine dioxygenase activity
Catalysis of the reaction: L-cysteine + O2 = 3-sulfino-L-alanine + H+.
Identifier: GO:0017172
Parent terms: is a oxidoreductase activity, acting on single donors with incorporation of molecular oxygen, incorporation of two atoms of oxygen
